positive regulation of heterochromatin formation
Homo sapiens, Harmonizome dataset GO Biological Process Annotations 2023

Any process that activates or increases the frequency, rate or extent of heterochromatin formation. (Gene Ontology, GO_0031453)

Link: http://amigo.geneontology.org/amigo/term/GO_0031453
Set type: biological process
Association: gene-biological process associations from curated gene annotations
Measurement: association by literature curation

Genes (14):
- ATF7IP (activating transcription factor 7 interacting protein)
- ATF7IP2 (activating transcription factor 7 interacting protein 2)
- CDK2 (cyclin dependent kinase 2)
- MORC2 (MORC family CW-type zinc finger 2)
- MPHOSPH8 (M-phase phosphoprotein 8)
- PPHLN1 (periphilin 1)
- RESF1 (retroelement silencing factor 1)
- SETDB1 (SET domain bifurcated histone lysine methyltransferase 1)
- SETDB2 (SET domain bifurcated histone lysine methyltransferase 2)
- SIN3A (SIN3 transcription regulator family member A)
- TASOR (transcription activation suppressor)
- TPR (translocated promoter region, nuclear basket protein)
- TRIM28 (tripartite motif containing 28)
- ZNF304 (zinc finger protein 304)
